PD242558
Homo sapiens, Probes & Drugs

Targets (13):
- SMN1 (survival of motor neuron 1, telomeric): biochemical pActivity 4.95
- PKM (pyruvate kinase M1/2): biochemical pActivity 4.7
- RORC (RAR related orphan receptor C): biochemical pActivity 4.7
- AMPC: biochemical pActivity 5.6
- NPC1 (NPC intracellular cholesterol transporter 1): biochemical pActivity 5.48
- HSD17B10 (hydroxysteroid 17-beta dehydrogenase 10): biochemical pActivity 4.5
- FBXO3 (F-box protein 3): biochemical pActivity 4.92
- RAB9A (RAB9A, member RAS oncogene family): biochemical pActivity 5.5
- L3MBTL1 (L3MBTL histone methyl-lysine binding protein 1): biochemical pActivity 5.85
- FFP: biochemical pActivity 4.8
- PHKA2 (phosphorylase kinase regulatory subunit alpha 2): biochemical pActivity 4.8
- TDP1 (tyrosyl-DNA phosphodiesterase 1): biochemical pActivity 6.85
- ALPL (alkaline phosphatase, biomineralization associated): biochemical pActivity 4.58
